# polar body number defective early emb WBPhenotype:0001145

Organism: Caenorhabditis elegans
Source: WormEnrichr library Phenotypes WormBase 2018
Set type: genes associated with a phenotype

Genes (11):
- air-2 (Aurora/IPL1-related protein kinase 2)
- apc-11 (Anaphase-promoting complex subunit 11)
- bir-1 (Chromosomal passenger complex protein bir-1)
- emb-30 (Abnormal embryogenesis protein 30)
- erh-2 (Enhancer of rudimentary homolog 2)
- kca-1 (Kinesin Cargo Adaptor)
- klc-1 (Kinesin light chain)
- klc-2 (Kinesin light chain)
- rbx-1 (RING-box protein 1)
- sep-1 (Separin homolog sep-1)
- unc-116 (Kinesin heavy chain)
